Organism: Bos taurus
Source: Gene Ontology annotations
Aspect: molecular function
Evidence codes: IEA electronic annotation

Genes annotated directly (1):
- DCTPP1 (dCTP pyrophosphatase 1): enables, IEA

GO term: pyrimidine deoxyribonucleotide binding
Binding to a pyrimidine deoxyribonucleotide, any compound consisting of a pyrimidine deoxyribonucleoside that is esterified with (ortho)phosphate or an oligophosphate at any hydroxyl group on the deoxyribose moiety.
Identifier: GO:0032556
Parent terms: is a pyrimidine nucleotide binding; is a carbohydrate derivative binding
